# SOTALOL

Organism: Homo sapiens
Source: Harmonizome dataset DGIdb Drug Targets 2026
Set type: drug
Association: protein-drug associations by data aggregation and curation
Measurement: association by data aggregation

A sulfonamide that is N-phenylmethanesulfonamide in which the phenyl group is sustituted at position 4 by a 1-hydroxy-2-(isopropylamino)ethyl group. It has both beta-adrenoreceptor blocking (Vaughan Williams Class II) and cardiac action potential duration prolongation (Vaughan Williams Class III) antiarrhythmic properties. It is used (usually as the hydrochloride salt) for the management of ventricular and supraventricular arrhythmias. (Chemical Entities of Biological Interest Ontology, CHEBI_63622)

Genes (16):
- RMP24 (ribonuclease MRP subunit p24)
- NOS1AP (nitric oxide synthase 1 adaptor protein)
- KCNE1 (potassium voltage-gated channel subfamily E regulatory subunit 1)
- KCNE2 (potassium voltage-gated channel subfamily E regulatory subunit 2)
- GRK4 (G protein-coupled receptor kinase 4)
- ADRB1 (adrenoceptor beta 1)
- GRK5 (G protein-coupled receptor kinase 5)
- ADRB2 (adrenoceptor beta 2)
- ADRA2C (adrenoceptor alpha 2C)
- KCNH2 (potassium voltage-gated channel subfamily H member 2)
- CYP2C9 (cytochrome P450 family 2 subfamily C member 9)
- CYP2C19 (cytochrome P450 family 2 subfamily C member 19)
- CYP1A2 (cytochrome P450 family 1 subfamily A member 2)
- CYP2D6 (cytochrome P450 family 2 subfamily D member 6 (gene/pseudogene))
- CYP3A4 (cytochrome P450 family 3 subfamily A member 4)
- AR (androgen receptor)

Link: https://dgidb.org/results?searchType=drug&searchTerms=SOTALOL
